medium-chain fatty acid catabolic process
Dictyostelium discoideum, Gene Ontology annotations

The chemical reactions and pathways resulting in the breakdown of a medium-chain fatty acid. A medium-chain fatty acid has an aliphatic tail containing 6 to 12 carbons.

Identifier: GO:0051793
Synonyms: medium chain fatty acid catabolic process; medium chain fatty acid catabolism; medium-chain fatty acid breakdown; medium-chain fatty acid catabolism; medium-chain fatty acid degradation
Parent terms: is a fatty acid catabolic process; is a medium-chain fatty acid metabolic process
Aspect: biological process
Evidence codes: IBA biological aspect of ancestor

Genes annotated directly (1):
- abhd (abhydrolase domain-containing protein): involved in, IBA
